gga-miR-6547-3p
Gallus gallus, miRDB v6.0

Method: targets predicted by MirTarget, scored from 50 to 100; a score above 80 is most likely real

Predicted targets, score 80 to 90 (39):
- GFPT1 (glutamine--fructose-6-phosphate transaminase 1)
- BSND (Bartter syndrome, infantile, with sensorineural deafness (Barttin))
- HOMER3 (homer scaffolding protein 3)
- RGS19 (regulator of G-protein signaling 19)
- PGF (placental growth factor)
- RNF130 (ring finger protein 130)
- SULF2 (sulfatase 2)
- ZNF512B (zinc finger protein 512B)
- TRAM2 (translocation associated membrane protein 2)
- NFIB (nuclear factor I B)
- HTR7 (5-hydroxytryptamine (serotonin) receptor 7, adenylate cyclase-coupled)
- BRD1 (bromodomain containing 1)
- ATP1B1 (ATPase Na+/K+ transporting subunit beta 1)
- HRH4 (histamine receptor H3)
- TFAP2B (transcription factor AP-2 beta)
- NAT8L (N-acetyltransferase 8 like)
- SAMD4A (sterile alpha motif domain containing 4A)
- ELF3 (E74 like ETS transcription factor 3)
- RETREG3 (reticulophagy regulator family member 3)
- TTYH3 (tweety family member 3)
- MARCHF4 (membrane associated ring-CH-type finger 4)
- NEURL1 (neuralized E3 ubiquitin protein ligase 1)
- TESK2 (testis associated actin remodelling kinase 2)
- CDK14 (cyclin dependent kinase 14)
- PDE10A (phosphodiesterase 10A)
- TOB2 (transducer of ERBB2, 2)
- CTDSP1 (CTD small phosphatase 1)
- GALK2 (galactokinase 2)
- MICAL1 (microtubule associated monooxygenase, calponin and LIM domain containing 1)
- INPP1 (inositol polyphosphate-1-phosphatase)
- ERP44 (endoplasmic reticulum protein 44)
- HSPB7 (heat shock protein family B (small) member 7)
- CERS3 (ceramide synthase 3)
- TBC1D16 (TBC1 domain family member 16)
- MVK (mevalonate kinase)
- SLC25A28 (solute carrier family 25 member 28)
- PALM2AKAP2 (PALM2-AKAP2 fusion)
- NTM (neurotrimin)
- DAB2IP (DAB2 interacting protein)

Predicted targets, score 90 to 100 (16):
- RHOB (ras homolog family member B)
- PAK6 (p21 (RAC1) activated kinase 6)
- SZRD1 (SUZ RNA binding domain containing 1)
- PIK3R3 (phosphoinositide-3-kinase regulatory subunit 3)
- MAPK14 (mitogen-activated protein kinase 14)
- FCN3 (ficolin 3)
- GAB2 (GRB2 associated binding protein 2)
- ELFN2 (extracellular leucine rich repeat and fibronectin type III domain containing 2)
- RAB11AL (RAB11A like member RAS oncogene family)
- POLRMT (RNA polymerase mitochondrial)
- PSMC3IP (PSMC3 interacting protein)
- IGSF9B (immunoglobulin superfamily member 9B)
- TAOK1 (TAO kinase 1)
- CEP55 (centrosomal protein 55)
- LPCAT3 (lysophosphatidylcholine acyltransferase 3)
- PLXNA1 (plexin A1)

Transcript models since retired from RefSeq, score 80 or more (66):
- NM_205468
- XM_004937703
- XM_004937706
- XM_004937722
- XM_004937723
- XM_004937725
- XM_004937731
- XM_004941288
- XM_004941290
- XM_004941292
- XM_004947050
- XM_004948523
- XM_015273026
- XM_015277246
- XM_015280077
- XM_015280079
- XM_015280081
- XM_015280082
- XM_015280152
- XM_015280154
- XM_015280157
- XM_015280165
- XM_015280166
- XM_015280167
- XM_015280168
- XM_015280169
- XM_015280175
- XM_015280177
- XM_015280178
- XM_015280179
- XM_015280180
- XM_015280182
- XM_015281965
- XM_015285103
- XM_015286277
- XM_015286278
- XM_015287699
- XM_015288333
- XM_015288338
- XM_015288343
- XM_015288394
- XM_015288395
- XM_015288648
- XM_015288724
- XM_015288730
- XM_015288734
- XM_015288794
- XM_015288799
- XM_015288805
- XM_015288813
- XM_015288854
- XM_015290078
- XM_015290080
- XM_015290081
- XM_015290082
- XM_015290375
- XM_015295605
- XM_015296716
- XM_015297154
- XM_015299391
- XM_015299392
- XM_015299394
- XM_418070
- XM_419507
- XM_424275
- XM_425395
